Relations of Homo sapiens LTO1 in curated interaction databases, through Pathway Commons

LTO1 interacts with ABCE1 (BioGRID) [PMID 25659154, 33961781, 35271311]; BEND6 (BioGRID) [PMID 33961781]; CAND1 (IntAct/BioGRID) [PMID 21145461]; EDRF1 (BioGRID) [PMID 33961781]; ELAVL1 (BioGRID) [PMID 19322201]; GSC2 (IntAct/BioGRID) [PMID 32296183]; MMS19 (BioGRID) [PMID 22678362]; MSH3 (BioGRID) [PMID 22939629]; OR13G1 (BioGRID) [PMID 33961781]; TGFBRAP1 (BioGRID) [PMID 33961781]; TRIM25 (BioGRID) [PMID 29117863]; YAE1 (IntAct/BioGRID) [PMID 23318452, 32296183].